Module: TBA (M246)
Species: Homo sapiens
Database: Blood transcription modules (Li and others, 2014)

Genes (16):
- FRMD6-AS1 (FRMD6 antisense RNA 1)
- KIAA1659
- LINC00597 (long independently transcribed non-coding RNA 597)
- LOC100128439
- LOC145474 (uncharacterized LOC145474)
- LOC644852
- MACF1 (microtubule actin crosslinking factor 1)
- PLIN5 (perilipin 5)
- PMEPA1 (prostate transmembrane protein, androgen induced 1)
- POLR2J4 (RNA polymerase II subunit J4 (pseudogene))
- RASSF6 (Ras association domain family member 6)
- RPA4 (replication protein A4)
- SLC5A8 (solute carrier family 5 member 8)
- SNAPC1 (small nuclear RNA activating complex polypeptide 1)
- SNX29P1 (sorting nexin 29 pseudogene 1)
- SNX29P2 (sorting nexin 29 pseudogene 2)
